Disease: atrial heart septal defect
Species: Rattus norvegicus
Database: Alliance of Genome Resources disease annotations
Description: A heart septal defect located in in the septum that separates the two atria of the heart.
Identifier: DOID:1882
Synonyms: atrial septal defect; atrial septal defects; atrioseptal defect; auricular septal defect; congenital atrial septal defect; interatrial septal defect
Parent terms: is a heart septal defect
Child terms with annotated genes: atrioventricular septal defect (10); rapadilino syndrome (1); Holt-Oram syndrome (2); Ritscher-Schinzel syndrome (4); central conducting lymphatic anomaly (2); atrial heart septal defect 1 (2); atrial heart septal defect 2 (1); atrial heart septal defect 3 (1); atrial heart septal defect 4 (1); atrial heart septal defect 5 (1); atrial heart septal defect 6 (1); atrial heart septal defect 7 (1); atrial heart septal defect 8 (1); atrial heart septal defect 9 (1); Oculootofacial Dysplasia (2); Atrial Septal Defect with Atrioventricular Conduction Defects (1)
Evidence codes: IEA electronic annotation

Associated genes (8):
- Bmp4 (bone morphogenetic protein 4): implicated via orthology, IEA based on BMP4 (Hsa)
- Gata4 (GATA binding protein 4): implicated via orthology, IEA based on GATA4 (Hsa)
- Isl1 (ISL LIM homeobox 1): implicated via orthology, IEA based on ISL1 (Hsa)
- Myh6 (myosin heavy chain 6): implicated via orthology, IEA based on MYH6 (Hsa)
- Nkx2-5 (NK2 homeobox 5): implicated via orthology, IEA based on NKX2-5 (Hsa)
- Sos1 (SOS Ras/Rac guanine nucleotide exchange factor 1): implicated via orthology, IEA based on SOS1 (Hsa)
- Tbx2 (T-box transcription factor 2): implicated via orthology, IEA based on TBX2 (Hsa)
- Tbx20 (T-box transcription factor 20): implicated via orthology, IEA based on TBX20 (Hsa)

Further genes annotated to more specific terms (23):
- Actc1 (actin, alpha, cardiac muscle 1)
- Ccdc22 (CCC complex scaffolding subunit CCDC22)
- Ccn1 (cellular communication network factor 1)
- Cited2 (Cbp/p300 interacting transactivator with ED-rich tail 2)
- Creld1 (CRELD disulfide isomerase 1)
- Dnah11 (dynein, axonemal, heavy chain 11)
- Dpysl5 (dihydropyrimidinase-like 5)
- Ephb4 (EPH receptor B4)
- Gata6 (GATA binding protein 6)
- Glyr1 (glyoxylate reductase 1 homolog)
- Ift172 (intraflagellar transport 172)
- Mdfic (MyoD family inhibitor domain containing)
- Mks1 (MKS transition zone complex subunit 1)
- Nr1d2 (nuclear receptor subfamily 1, group D, member 2)
- Ntf3 (neurotrophin 3)
- Recql4 (RecQ like helicase 4)
- Sall4 (spalt-like transcription factor 4)
- Tbx5 (T-box transcription factor 5)
- Tll1 (tolloid-like 1)
- Txnl4a (thioredoxin-like 4A)
- Txnl4b (thioredoxin-like 4B)
- Vps35l (VPS35 endosomal protein sorting factor like)
- Washc5 (WASH complex subunit 5)
